# ankyrin repeat binding

Organism: Homo sapiens
Source: Gene Ontology annotations
Aspect: molecular function
Evidence codes: IEA electronic annotation; IMP mutant phenotype; IPI physical interaction; ISS sequence or structural similarity

Binding to an ankyrin repeat of a protein. Ankyrin repeats are tandemly repeated modules of about 33 amino acids; each repeat folds into a helix-loop-helix structure with a beta-hairpin/loop region projecting out from the helices at a 90-degree angle, and repeats stack to form an L-shaped structure.

Genes annotated directly (7):
- CNOT12 (CCR4-NOT transcription complex subunit 12): enables, IMP PMID:11854288; IPI with TNKS PMID:11854288; IPI with TNKS2 PMID:11854288
- TERF1 (telomeric repeat binding factor 1): enables, IPI with TNKS PMID:11854288
- HIF1AN (hypoxia inducible factor 1 subunit alpha inhibitor): enables, IPI with NFKBIA PMID:17003112; IPI with UACA PMID:17003112; IPI with FEM1B PMID:17003112; IPI with UniProtKB:Q9WV71 PMID:17636018; 3 more
- OAZ3 (ornithine decarboxylase antizyme 3): enables, IEA
- RELA (RELA proto-oncogene, NF-kB subunit): enables, IEA
- KIF21A (kinesin family member 21A): enables, IPI with KANK1 PMID:29183992; IPI with KANK2 PMID:29183992
- SHANK1 (SH3 and multiple ankyrin repeat domains 1): enables, ISS; IEA

Identifier: GO:0071532
Synonyms: ANK repeat binding
Parent terms: is a protein domain specific binding
